# LRFN4

Organism: Homo sapiens
Source: Harmonizome dataset Pathway Commons Protein-Protein Interactions
Set type: interacting protein
Association: protein-protein associations from low-throughput or high-throughput protein-protein interaction data
Measurement: association by data aggregation

leucine rich repeat and fibronectin type III domain containing 4.  (NCBI Entrez Gene Database, 78999)

Genes (26):
CAD, CTNNAL1, DDX1, FASN, FBXO6, GOPC, HSPA1B, HSPA8, HSPA9, MPDZ, NCK1, NCK2, PALS1, PPP2CA, PPP2CB, PPP2R1A, PRMT1, PTPN13, SNX27, UTRN, YWHAB, YWHAE, YWHAG, YWHAH, YWHAQ,
YWHAZ

Link: http://www.ncbi.nlm.nih.gov/gene/78999
